Relations of Homo sapiens ITGA4 in curated interaction databases, through Pathway Commons

ITGA4 interacts with AARS1 (BioGRID) [PMID 22623428]; ABCE1 (BioGRID) [PMID 22623428]; ABI1 (IntAct/DIP) [PMID 21173240]; ACAT1 (BioGRID) [PMID 22623428]; ACO2 (BioGRID) [PMID 22623428]; ACP1 (BioGRID) [PMID 22623428]; ACTB (BioGRID) [PMID 22623428]; ACTC1 (BioGRID) [PMID 22623428]; ACTG1 (BioGRID) [PMID 22623428]; ACTN4 (BioGRID) [PMID 22623428]; ADAM2 (HPRD) [PMID 9889149]; ADAM28 (HPRD) [PMID 11724793]; AFDN (BioGRID) [PMID 22623428]; AGFG1 (BioGRID) [PMID 22623428]; AKR7A2 (BioGRID) [PMID 22623428]; ALDOA (BioGRID) [PMID 22623428]; ALYREF (BioGRID) [PMID 22623428]; ANKRD17 (BioGRID) [PMID 22623428]; ANP32B (BioGRID) [PMID 22623428]; ANXA1 (BioGRID) [PMID 22623428]; ANXA2 (BioGRID) [PMID 22623428]; AP2A1 (BioGRID) [PMID 22623428]; AP2B1 (BioGRID) [PMID 22623428]; AP2M1 (IntAct/BioGRID) [PMID 22623428, 26779610]; AP2S1 (BioGRID) [PMID 22623428].
ITGA4 interacts with APRT (BioGRID) [PMID 22623428]; ARCN1 (BioGRID) [PMID 22623428]; ARF1 (BioGRID) [PMID 22623428]; ARF3 (BioGRID) [PMID 22623428]; ARF5 (BioGRID) [PMID 22623428]; ARF6 (BioGRID) [PMID 34079125]; ARPC3 (BioGRID) [PMID 22623428]; ARPC4 (BioGRID) [PMID 22623428]; ASNS (BioGRID) [PMID 22623428]; ATAD3A (BioGRID) [PMID 22623428]; ATF1 (BioGRID) [PMID 22623428]; ATP5F1B (BioGRID) [PMID 22623428]; ATP5ME (BioGRID) [PMID 22623428]; ATP5PO (BioGRID) [PMID 22623428]; ATXN2L (BioGRID) [PMID 22623428]; BAGE2 (BioGRID) [PMID 33961781]; BOLA2 (BioGRID) [PMID 22623428]; BOLA2B (BioGRID) [PMID 22623428]; BRICD5 (BioGRID) [PMID 33961781]; BTNL8 (IntAct/BioGRID) [PMID 26186194, 28514442, 33961781]; BUB3 (BioGRID) [PMID 22623428]; C1QA (BioGRID) [PMID 33961781]; C1orf54 (BioGRID) [PMID 33961781]; CACYBP (BioGRID) [PMID 22623428]; CAD (BioGRID) [PMID 22623428].
ITGA4 interacts with CAPN1 (BioGRID) [PMID 22623428]; CAPNS1 (BioGRID) [PMID 22623428]; CAPZA1 (BioGRID) [PMID 22623428]; CAPZB (BioGRID) [PMID 22623428]; CBL (BioGRID) [PMID 22623428]; CCAR2 (BioGRID) [PMID 22623428]; CCT2 (BioGRID) [PMID 22623428]; CCT3 (BioGRID) [PMID 22623428]; CCT4 (BioGRID) [PMID 22623428]; CCT5 (BioGRID) [PMID 22623428]; CCT6A (BioGRID) [PMID 22623428]; CCT7 (BioGRID) [PMID 22623428]; CCT8 (BioGRID) [PMID 22623428]; CD2AP (BioGRID) [PMID 22623428]; CD44 (IntAct/DIP) [PMID 21257905]; CD47 (HPRD) [PMID 15292185]; CD53 (HPRD) [PMID 8757325]; CD63 (HPRD) [PMID 8757325]; CD81 (BioGRID/HPRD) [PMID 10229664]; CD82 (HPRD) [PMID 8757325]; CDK1 (BioGRID) [PMID 22623428]; CFL1 (BioGRID) [PMID 22623428]; CHD4 (BioGRID) [PMID 22623428]; CHMP2A (BioGRID) [PMID 22623428]; CHMP4B (BioGRID) [PMID 22623428].
ITGA4 interacts with CIT (BioGRID) [PMID 31586073]; CLEC16A (BioGRID) [PMID 22623428]; CLIC1 (BioGRID) [PMID 22623428]; CLTA (BioGRID) [PMID 22623428]; CLTC (BioGRID) [PMID 22623428]; CNBP (BioGRID) [PMID 22623428]; COPA (BioGRID) [PMID 22623428]; CPA2 (IntAct/BioGRID) [PMID 28514442]; CPSF7 (BioGRID) [PMID 22623428]; CSE1L (BioGRID) [PMID 22623428]; CSNK1A1 (BioGRID) [PMID 22623428]; CSNK2B (BioGRID) [PMID 22623428]; CST9 (IntAct/BioGRID) [PMID 26186194, 28514442, 33961781]; CX3CL1 (IntAct) [PMID 23125415, 24789099]; CX3CR1 (IntAct) [PMID 23125415]; CYCS (BioGRID) [PMID 22623428]; DARS1 (BioGRID) [PMID 22623428]; DAZAP1 (BioGRID) [PMID 22623428]; DDX1 (BioGRID) [PMID 22623428]; DDX17 (BioGRID) [PMID 22623428]; DDX21 (BioGRID) [PMID 22623428]; DDX39B (BioGRID) [PMID 22623428]; DDX3X (BioGRID) [PMID 22623428]; DDX42 (BioGRID) [PMID 22623428]; DDX5 (BioGRID) [PMID 22623428].
ITGA4 interacts with DECR1 (BioGRID) [PMID 22623428]; DEFB107A (BioGRID) [PMID 33961781]; DEFB107B (BioGRID) [PMID 33961781]; DHX15 (BioGRID) [PMID 22623428]; DIMT1 (BioGRID) [PMID 22623428]; DNAJC7 (BioGRID) [PMID 22623428]; DNM2 (BioGRID) [PMID 22623428]; DRG1 (BioGRID) [PMID 22623428]; DYNC1H1 (BioGRID) [PMID 22623428]; EDDM3B (BioGRID) [PMID 33961781]; EED (BIND/BioGRID/HPRD) [PMID 9765275]; EEF1A1 (BioGRID) [PMID 22623428]; EEF1B2 (BioGRID) [PMID 22623428]; EEF1D (BioGRID) [PMID 22623428]; EEF1E1 (BioGRID) [PMID 22623428]; EEF2 (BioGRID) [PMID 22623428]; EFTUD2 (BioGRID) [PMID 22623428]; EIF2S1 (BioGRID) [PMID 22623428]; EIF3A (BioGRID) [PMID 22623428]; EIF3B (BioGRID) [PMID 22623428]; EIF3E (BioGRID) [PMID 22623428]; EIF3I (BioGRID) [PMID 22623428]; EIF3K (BioGRID) [PMID 22623428]; EIF3L (BioGRID) [PMID 22623428]; EIF4A1 (BioGRID) [PMID 22623428].
ITGA4 interacts with EIF4A3 (BioGRID) [PMID 22623428]; EIF4E (BioGRID) [PMID 22623428]; EIF4G1 (BioGRID) [PMID 22623428]; EIF4G2 (BioGRID) [PMID 22623428]; EMILIN1 (HPRD) [PMID 12456677]; ENO1 (BioGRID) [PMID 22623428]; EPN1 (BioGRID) [PMID 22623428]; EPRS1 (BioGRID) [PMID 22623428]; EPS15 (BioGRID) [PMID 22623428]; ESYT1 (BioGRID) [PMID 22623428]; EWSR1 (BioGRID) [PMID 22623428]; FARSB (BioGRID) [PMID 22623428]; FBL (BioGRID) [PMID 22623428]; FBXO2 (BioGRID) [PMID 33961781]; FCGR2A (BioGRID) [PMID 22623428]; FCGR2C (BioGRID) [PMID 22623428]; FERMT3 (BioGRID) [PMID 22623428]; FLNA (IntAct/BioGRID) [PMID 10604475, 22623428]; FLNB (BioGRID) [PMID 22623428]; FN1 (IntAct/BioGRID/HPRD) [PMID 11010812, 19738201, 24789099]; FUBP1 (BioGRID) [PMID 22623428]; FUBP3 (BioGRID) [PMID 22623428]; FUS (BioGRID) [PMID 22623428]; G3BP1 (BioGRID) [PMID 22623428]; GAPDH (BioGRID) [PMID 22623428].
ITGA4 interacts with GCN1 (BioGRID) [PMID 22623428]; GLRX3 (BioGRID) [PMID 22623428]; GMPS (BioGRID) [PMID 22623428]; GRB2 (BioGRID) [PMID 22623428]; GSTK1 (BioGRID) [PMID 22623428]; GSTP1 (BioGRID) [PMID 22623428]; H1-2 (BioGRID) [PMID 22623428]; H1-3 (BioGRID) [PMID 22623428]; H1-5 (BioGRID) [PMID 22623428]; H2AC11 (BioGRID) [PMID 22623428]; H2AC13 (BioGRID) [PMID 22623428]; H2AC15 (BioGRID) [PMID 22623428]; H2AC16 (BioGRID) [PMID 22623428]; H2AC17 (BioGRID) [PMID 22623428]; H2AC25 (BioGRID) [PMID 22623428]; H2AC4 (BioGRID) [PMID 22623428]; H2AC6 (BioGRID) [PMID 22623428]; H2AC8 (BioGRID) [PMID 22623428]; H2BC10 (BioGRID) [PMID 22623428]; H2BC13 (BioGRID) [PMID 22623428]; H2BC14 (BioGRID) [PMID 22623428]; H2BC15 (BioGRID) [PMID 22623428]; H2BC18 (BioGRID) [PMID 22623428]; H2BC4 (BioGRID) [PMID 22623428]; H2BC5 (BioGRID) [PMID 22623428].
ITGA4 interacts with H2BC6 (BioGRID) [PMID 22623428]; H2BC7 (BioGRID) [PMID 22623428]; H2BC8 (BioGRID) [PMID 22623428]; H2BC9 (BioGRID) [PMID 22623428]; H3-3A (BioGRID) [PMID 22623428]; H3-3B (BioGRID) [PMID 22623428]; H3-4 (BioGRID) [PMID 22623428]; H3C1 (BioGRID) [PMID 22623428]; H3C10 (BioGRID) [PMID 22623428]; H3C11 (BioGRID) [PMID 22623428]; H3C12 (BioGRID) [PMID 22623428]; H3C13 (BioGRID) [PMID 22623428]; H3C14 (BioGRID) [PMID 22623428]; H3C15 (BioGRID) [PMID 22623428]; H3C2 (BioGRID) [PMID 22623428]; H3C3 (BioGRID) [PMID 22623428]; H3C4 (BioGRID) [PMID 22623428]; H3C6 (BioGRID) [PMID 22623428]; H3C7 (BioGRID) [PMID 22623428]; H3C8 (BioGRID) [PMID 22623428]; H3P16 (BioGRID) [PMID 22623428]; H4C1 (BioGRID) [PMID 22623428]; H4C11 (BioGRID) [PMID 22623428]; H4C12 (BioGRID) [PMID 22623428]; H4C13 (BioGRID) [PMID 22623428].
ITGA4 interacts with H4C14 (BioGRID) [PMID 22623428]; H4C15 (BioGRID) [PMID 22623428]; H4C16 (BioGRID) [PMID 22623428]; H4C2 (BioGRID) [PMID 22623428]; H4C3 (BioGRID) [PMID 22623428]; H4C4 (BioGRID) [PMID 22623428]; H4C5 (BioGRID) [PMID 22623428]; H4C6 (BioGRID) [PMID 22623428]; H4C8 (BioGRID) [PMID 22623428]; H4C9 (BioGRID) [PMID 22623428]; HBA1 (BioGRID) [PMID 22623428]; HBA2 (BioGRID) [PMID 22623428]; HBE1 (BioGRID) [PMID 22623428]; HBG1 (BioGRID) [PMID 22623428]; HBG2 (BioGRID) [PMID 22623428]; HBZ (BioGRID) [PMID 22623428]; HEATR1 (BioGRID) [PMID 22623428]; HIP1R (BioGRID) [PMID 22623428]; HK2 (BioGRID) [PMID 22623428]; HMGB1 (BioGRID) [PMID 22623428]; HNRNPA0 (BioGRID) [PMID 22623428]; HNRNPA1 (BioGRID) [PMID 22623428]; HNRNPA2B1 (BioGRID) [PMID 22623428]; HNRNPA3 (BioGRID) [PMID 22623428]; HNRNPAB (BioGRID) [PMID 22623428].
ITGA4 interacts with HNRNPC (BioGRID) [PMID 22623428]; HNRNPD (BioGRID) [PMID 22623428]; HNRNPDL (BioGRID) [PMID 22623428]; HNRNPF (BioGRID) [PMID 22623428]; HNRNPH1 (BioGRID) [PMID 22623428]; HNRNPH3 (BioGRID) [PMID 22623428]; HNRNPK (BioGRID) [PMID 22623428]; HNRNPL (BioGRID) [PMID 22623428]; HNRNPM (BioGRID) [PMID 22623428]; HNRNPR (BioGRID) [PMID 22623428]; HNRNPU (BioGRID) [PMID 22623428]; HOXA3 (BioGRID) [PMID 22623428]; HP1BP3 (BioGRID) [PMID 22623428]; HRAS (BioGRID) [PMID 28177903]; HSD17B10 (BioGRID) [PMID 22623428]; HSP90AB1 (BioGRID) [PMID 22623428]; HSPA1A (BioGRID) [PMID 22623428]; HSPA1B (BioGRID) [PMID 22623428]; HSPA7 (BioGRID) [PMID 22623428]; HSPA8 (BioGRID) [PMID 22623428]; HSPB1 (BioGRID) [PMID 22623428]; HSPD1 (BioGRID) [PMID 22623428]; HSPE1 (BioGRID) [PMID 22623428]; HYOU1 (BioGRID) [PMID 33961781]; IARS1 (BioGRID) [PMID 22623428].
ITGA4 interacts with ICAM4 (HPRD) [PMID 11435317]; IGF2BP1 (BioGRID) [PMID 22623428]; IGF2BP2 (BioGRID) [PMID 22623428]; ILF2 (BioGRID) [PMID 22623428]; ILF3 (BioGRID) [PMID 22623428]; IMMT (BioGRID) [PMID 22623428]; INPPL1 (BioGRID) [PMID 22623428]; IPO5 (BioGRID) [PMID 22623428]; IQGAP1 (BioGRID) [PMID 22623428]; IST1 (BioGRID) [PMID 22623428]; ITGAV (BioGRID) [PMID 25792870]; ITGB1 (BIND/IntAct/HPRD) [PMID 1542691, 3546305, 8757325, 9117345, 9889149, 10229664 and 9 more]; ITGB3 (IntAct/BioGRID) [PMID 24789099, 25792870]; ITGB7 (BIND/IntAct/HPRD) [PMID 1373725, 1542691, 9655832, 12682249, 14681217, 22232704]; JAM2 (HPRD) [PMID 12070135]; KCNJ2 (IntAct) [PMID 32541000]; KHSRP (BioGRID) [PMID 22623428]; KPNA2 (BioGRID) [PMID 22623428]; KPNB1 (BioGRID) [PMID 22623428]; KRT1 (BioGRID) [PMID 22623428]; KRT10 (BioGRID) [PMID 22623428]; KRT16 (BioGRID) [PMID 22623428]; KRT18 (BioGRID) [PMID 22623428]; KRT19 (BioGRID) [PMID 22623428]; KRT6A (BioGRID) [PMID 22623428].
ITGA4 interacts with KRT8 (BioGRID) [PMID 22623428]; KRT9 (BioGRID) [PMID 22623428]; LARP1 (BioGRID) [PMID 22623428]; LARS1 (BioGRID) [PMID 22623428]; LCN6 (BioGRID) [PMID 33961781]; LDHA (BioGRID) [PMID 22623428]; LDHB (BioGRID) [PMID 22623428]; LGALS1 (BioGRID) [PMID 22623428, 33961781]; LGALS8 (IntAct/BioGRID/HPRD) [PMID 10852818, 26186194, 28514442, 33961781]; LGALS9 (IntAct/BioGRID) [PMID 26186194, 28514442, 33961781]; LLCFC1 (BioGRID) [PMID 33961781]; LMNA (BioGRID) [PMID 22623428]; LMNB1 (BioGRID) [PMID 22623428]; LONP1 (BioGRID) [PMID 22623428]; LPXN (BIND/IntAct/HPRD) [PMID 10604475]; LRPPRC (BioGRID) [PMID 22623428]; LRRC59 (BioGRID) [PMID 22623428]; LSM3 (BioGRID) [PMID 22623428]; LYN (IntAct) [PMID 20159608]; LYPLA1 (BioGRID) [PMID 22623428]; LYPLA2 (BioGRID) [PMID 22623428]; MADCAM1 (IntAct/HPRD) [PMID 9655832, 10702270, 22232704]; MAPRE1 (BioGRID) [PMID 22623428]; MARS1 (BioGRID) [PMID 22623428]; MATR3 (BioGRID) [PMID 22623428].
ITGA4 interacts with MBNL1 (BioGRID) [PMID 22623428]; MCM2 (BioGRID) [PMID 22623428]; MCM3 (BioGRID) [PMID 22623428]; MCM4 (BioGRID) [PMID 22623428]; MCM5 (BioGRID) [PMID 22623428]; MCM6 (BioGRID) [PMID 22623428]; MCM7 (BioGRID) [PMID 22623428]; MDH2 (BioGRID) [PMID 22623428]; MEMO1 (BioGRID) [PMID 22623428]; MIF (BioGRID) [PMID 22623428]; MRPL43 (BioGRID) [PMID 22623428]; MRPS23 (BioGRID) [PMID 22623428]; MSN (BioGRID) [PMID 22623428]; MYH10 (BioGRID) [PMID 22623428]; MYH9 (BioGRID) [PMID 22623428]; MYL12A (BioGRID) [PMID 22623428]; MYL12B (BioGRID) [PMID 22623428]; MYL4 (BioGRID) [PMID 22623428]; MYL6 (BioGRID) [PMID 22623428]; NAA15 (BioGRID) [PMID 22623428]; NAAA (IntAct/BioGRID) [PMID 26186194, 28514442, 33961781]; NAPA (BioGRID) [PMID 22623428]; NAT10 (BioGRID) [PMID 22623428]; NCL (BioGRID) [PMID 22623428]; NDUFA2 (BioGRID) [PMID 22623428].
ITGA4 interacts with NDUFS3 (BioGRID) [PMID 22623428]; NONO (BioGRID) [PMID 22623428]; NPM1 (BioGRID) [PMID 22623428]; NQO1 (BioGRID) [PMID 22623428]; NSUN2 (BioGRID) [PMID 22623428]; NTPCR (BioGRID) [PMID 22623428]; NUDC (BioGRID) [PMID 22623428]; NUDT21 (BioGRID) [PMID 22623428]; NUP188 (BioGRID) [PMID 22623428]; NUP205 (BioGRID) [PMID 22623428]; NUP210 (BioGRID) [PMID 22623428]; NUP214 (BioGRID) [PMID 22623428]; NUP93 (BioGRID) [PMID 22623428]; PA2G4 (BioGRID) [PMID 22623428]; PABPC1 (BioGRID) [PMID 22623428]; PABPC4 (BioGRID) [PMID 22623428]; PAFAH1B3 (BioGRID) [PMID 22623428]; PARP1 (BioGRID) [PMID 22623428]; PCBP1 (BioGRID) [PMID 22623428]; PCBP2 (BioGRID) [PMID 22623428]; PCMT1 (BioGRID) [PMID 22623428]; PDCD10 (BioGRID) [PMID 22623428]; PDCD6 (BioGRID) [PMID 22623428]; PDCD6IP (BioGRID) [PMID 22623428]; PDGFRA (BioGRID) [PMID 33961781].
ITGA4 interacts with PDHA1 (BioGRID) [PMID 22623428]; PFKL (BioGRID) [PMID 22623428]; PFKP (BioGRID) [PMID 22623428]; PFN1 (BioGRID) [PMID 22623428]; PHB1 (BioGRID) [PMID 22623428]; PHB2 (BioGRID) [PMID 22623428]; PI4KA (BioGRID) [PMID 22623428]; PICALM (BioGRID) [PMID 22623428]; PICK1 (BioGRID) [PMID 33961781]; PIK3R2 (BioGRID) [PMID 22623428]; PIN1 (BioGRID) [PMID 22623428]; PKM (BioGRID) [PMID 22623428]; PLEC (BioGRID) [PMID 22623428]; PNP (BioGRID) [PMID 22623428]; PON2 (IntAct/BioGRID) [PMID 26186194, 28514442, 33961781]; PPIA (BioGRID) [PMID 22623428]; PPIC (BioGRID) [PMID 33961781]; PPIH (BioGRID) [PMID 22623428]; PPIL1 (BioGRID) [PMID 22623428]; PPP1CA (BioGRID) [PMID 22623428]; PPP2CA (BioGRID) [PMID 22623428]; PPP2CB (BioGRID) [PMID 22623428]; PPP2R1A (BioGRID) [PMID 22623428]; PRDX1 (BioGRID) [PMID 22623428]; PRDX2 (BioGRID) [PMID 22623428].
ITGA4 interacts with PRDX3 (BioGRID) [PMID 22623428]; PRDX6 (BioGRID) [PMID 22623428]; PRKACA (HPRD) [PMID 11533025]; PRKAR1A (HPRD) [PMID 17369818]; PRKDC (BioGRID) [PMID 22623428]; PRPF8 (BioGRID) [PMID 22623428]; PRRC2C (BioGRID) [PMID 22623428]; PRSS2 (IntAct/BioGRID) [PMID 28514442]; PSCA (BioGRID) [PMID 33961781]; PSMA1 (BioGRID) [PMID 22623428]; PSMA3 (BioGRID) [PMID 22623428]; PSMA6 (BioGRID) [PMID 22623428]; PSMA7 (BioGRID) [PMID 22623428]; PSMB1 (BioGRID) [PMID 22623428]; PSMB2 (BioGRID) [PMID 22623428]; PSMB6 (BioGRID) [PMID 22623428]; PSMD2 (BioGRID) [PMID 22623428]; PSMD3 (BioGRID) [PMID 22623428]; PSME3 (BioGRID) [PMID 22623428]; PTBP1 (BioGRID) [PMID 22623428]; PTCH1 (IntAct/BioGRID) [PMID 26186194, 28514442]; PTK2 (BioGRID) [PMID 11919182]; PTPN23 (BioGRID) [PMID 22623428]; PTPRK (IntAct/BioGRID) [PMID 26186194, 28514442]; PUM1 (BioGRID) [PMID 22623428].
ITGA4 interacts with PXN (BIND/IntAct/DIP/BioGRID/HPRD) [PMID 10604475, 11533025, 11919182, 12221126, 21173240]; PYCR1 (BioGRID) [PMID 22623428]; RAB10 (BioGRID) [PMID 22623428]; RAB2A (BioGRID) [PMID 34079125]; RAB5C (BioGRID) [PMID 22623428]; RAC1 (BioGRID) [PMID 22623428]; RAC2 (BioGRID) [PMID 22623428]; RAN (BioGRID) [PMID 22623428]; RAP1B (BioGRID) [PMID 22623428]; RAP2B (BioGRID) [PMID 22623428]; RARA (BioGRID) [PMID 22623428]; RBM14 (BioGRID) [PMID 22623428]; RBM3 (BioGRID) [PMID 22623428]; RBM4 (BioGRID) [PMID 22623428]; RBMX (BioGRID) [PMID 22623428]; RCC1 (BioGRID) [PMID 22623428]; RLN1 (BioGRID) [PMID 33961781]; RPL10 (BioGRID) [PMID 22623428]; RPL10A (BioGRID) [PMID 22623428]; RPL11 (BioGRID) [PMID 22623428]; RPL12 (BioGRID) [PMID 22623428]; RPL13 (BioGRID) [PMID 22623428]; RPL13A (BioGRID) [PMID 22623428]; RPL14 (BioGRID) [PMID 22623428]; RPL17 (BioGRID) [PMID 22623428].
ITGA4 interacts with RPL18 (BioGRID) [PMID 22623428]; RPL21 (BioGRID) [PMID 22623428]; RPL22 (BioGRID) [PMID 22623428]; RPL23 (BioGRID) [PMID 22623428]; RPL23A (BioGRID) [PMID 22623428]; RPL26 (BioGRID) [PMID 22623428]; RPL27A (BioGRID) [PMID 22623428]; RPL28 (BioGRID) [PMID 22623428]; RPL30 (BioGRID) [PMID 22623428]; RPL35 (BioGRID) [PMID 22623428]; RPL36 (BioGRID) [PMID 22623428]; RPL38 (BioGRID) [PMID 22623428]; RPL4 (BioGRID) [PMID 22623428]; RPL5 (BioGRID) [PMID 22623428]; RPL7A (BioGRID) [PMID 22623428]; RPL8 (BioGRID) [PMID 22623428]; RPL9 (BioGRID) [PMID 22623428]; RPL9P7 (BioGRID) [PMID 22623428]; RPL9P8 (BioGRID) [PMID 22623428]; RPLP0 (BioGRID) [PMID 22623428]; RPN2 (BioGRID) [PMID 36168628]; RPS10 (BioGRID) [PMID 22623428]; RPS11 (BioGRID) [PMID 22623428]; RPS13 (BioGRID) [PMID 22623428]; RPS14 (BioGRID) [PMID 22623428].
ITGA4 interacts with RPS15A (BioGRID) [PMID 22623428]; RPS16 (BioGRID) [PMID 22623428]; RPS17 (BioGRID) [PMID 22623428]; RPS18 (BioGRID) [PMID 22623428]; RPS19 (BioGRID) [PMID 22623428]; RPS2 (BioGRID) [PMID 22623428]; RPS20 (BioGRID) [PMID 22623428]; RPS21 (BioGRID) [PMID 22623428]; RPS24 (BioGRID) [PMID 22623428]; RPS25 (BioGRID) [PMID 22623428]; RPS27A (BioGRID) [PMID 22623428]; RPS28 (BioGRID) [PMID 22623428]; RPS3 (BioGRID) [PMID 22623428]; RPS3A (BioGRID) [PMID 22623428]; RPS4X (BioGRID) [PMID 22623428]; RPS5 (BioGRID) [PMID 22623428]; RPS6 (BioGRID) [PMID 22623428]; RPS7 (BioGRID) [PMID 22623428]; RPS8 (BioGRID) [PMID 22623428]; RPS9 (BioGRID) [PMID 22623428]; RPSA (BioGRID) [PMID 22623428]; RSL1D1 (BioGRID) [PMID 22623428]; SCGB2A2 (IntAct/BioGRID) [PMID 28514442, 33961781]; SCRIB (BioGRID) [PMID 22623428]; SDCBP (BioGRID) [PMID 22623428].
ITGA4 interacts with SDHA (BioGRID) [PMID 22623428]; SDHB (BioGRID) [PMID 22623428]; SEC24C (BioGRID) [PMID 22623428]; SEC31A (BioGRID) [PMID 22623428]; SEC61B (BioGRID) [PMID 22623428]; SEPTIN7 (BioGRID) [PMID 22623428]; SF1 (BioGRID) [PMID 22623428]; SF3B6 (BioGRID) [PMID 22623428]; SFPQ (BioGRID) [PMID 22623428]; SLC25A5 (BioGRID) [PMID 22623428]; SLC2A1 (BioGRID) [PMID 22623428]; SMCHD1 (BioGRID) [PMID 22623428]; SND1 (BioGRID) [PMID 22623428]; SNRNP200 (BioGRID) [PMID 22623428]; SNRNP70 (BioGRID) [PMID 22623428]; SNRPA1 (BioGRID) [PMID 22623428]; SNRPD1 (BioGRID) [PMID 22623428]; SNRPD2 (BioGRID) [PMID 22623428]; SNRPD3 (BioGRID) [PMID 22623428]; SNRPF (BioGRID) [PMID 22623428]; SNU13 (BioGRID) [PMID 22623428]; SNX3 (BioGRID) [PMID 22623428]; SRI (BioGRID) [PMID 22623428]; SRM (BioGRID) [PMID 22623428]; SRP9 (BioGRID) [PMID 22623428].
ITGA4 interacts with SRSF9 (BioGRID) [PMID 22623428]; SSRP1 (BioGRID) [PMID 22623428]; ST8SIA4 (IntAct/BioGRID) [PMID 28514442, 33961781]; STIP1 (BioGRID) [PMID 22623428]; STMN1 (BioGRID) [PMID 22623428]; STOM (BioGRID) [PMID 22623428]; STON2 (BioGRID) [PMID 22623428]; SYK (BioGRID) [PMID 22623428]; SYNCRIP (BioGRID) [PMID 22623428]; TAFA2 (BioGRID) [PMID 33961781]; TAFA4 (IntAct/BioGRID) [PMID 28514442]; TAGLN2 (BioGRID) [PMID 22623428]; TARDBP (BioGRID) [PMID 22623428]; TARS1 (BioGRID) [PMID 22623428]; TCERG1 (BioGRID) [PMID 22623428]; TCP1 (BioGRID) [PMID 22623428]; TFRC (BioGRID) [PMID 22623428]; TGFB1I1 (BIND/IntAct/HPRD) [PMID 10604475]; THBS1 (HPRD) [PMID 11980922]; THBS2 (HPRD) [PMID 11980922]; TIA1 (BioGRID) [PMID 22623428]; TIAL1 (BioGRID) [PMID 22623428]; TLN1 (BioGRID) [PMID 22623428]; TNPO1 (BioGRID) [PMID 22623428]; TOMM34 (BioGRID) [PMID 22623428].
ITGA4 interacts with TOP1 (BioGRID) [PMID 22623428]; TOP2A (BioGRID) [PMID 22623428]; TPR (BioGRID) [PMID 22623428]; TRIM28 (BioGRID) [PMID 22623428]; TTC9C (BioGRID) [PMID 22623428]; TTLL12 (BioGRID) [PMID 22623428]; TUBA1C (BioGRID) [PMID 22623428]; TUBB2A (BioGRID) [PMID 22623428]; TUBB2B (BioGRID) [PMID 22623428]; TUBB4B (BioGRID) [PMID 22623428]; TYMS (BioGRID) [PMID 22623428]; UBA52 (BioGRID) [PMID 22623428]; UBAP2L (BioGRID) [PMID 22623428]; UBB (BioGRID) [PMID 22623428]; UBC (BioGRID) [PMID 22623428]; UBE2M (BioGRID) [PMID 22623428]; UBE2NL (BioGRID) [PMID 22623428]; UBL5 (BioGRID) [PMID 22623428]; UBR4 (BioGRID) [PMID 22623428]; UPF1 (BioGRID) [PMID 22623428]; VAMP8 (BioGRID) [PMID 22623428]; VAPA (BioGRID) [PMID 22623428]; VARS1 (BioGRID) [PMID 22623428]; VASP (BioGRID) [PMID 22623428]; VCAM1 (IntAct/BioGRID/HPRD) [PMID 9117345, 19738201, 22623428].
ITGA4 interacts with VCAN (HPRD) [PMID 11083865]; VCL (BioGRID) [PMID 22623428]; VCP (BioGRID) [PMID 22623428]; VDAC2 (BioGRID) [PMID 22623428]; VIM (BioGRID) [PMID 22623428]; VPS35 (BioGRID) [PMID 22623428]; XPO1 (BioGRID) [PMID 22623428]; XPO5 (BioGRID) [PMID 22623428]; XRCC5 (BioGRID) [PMID 22623428]; XRCC6 (BioGRID) [PMID 22623428]; YARS1 (BioGRID) [PMID 22623428]; YBX1 (BioGRID) [PMID 22623428]; YWHAB (BioGRID) [PMID 22623428]; YWHAE (BioGRID) [PMID 22623428]; YWHAG (BioGRID) [PMID 22623428]; YWHAZ (BioGRID) [PMID 22623428].
ITGA4 is in a complex with CD47 (CORUM) [PMID 15292185]; CD53 (CORUM) [PMID 8757325]; CD63 (CORUM) [PMID 8757325]; CD81 (CORUM) [PMID 10229664]; EMILIN1 (CORUM) [PMID 12456677]; GIT1 (CORUM) [PMID 15793570]; ITGB1 (IntAct/CORUM) [PMID 3546305, 8757325, 10229664, 10623819, 11980922, 12070135 and 5 more]; ITGB7 (IntAct) [PMID 12297042, 14681455, 19693543, 22232704]; JAM2 (CORUM) [PMID 12070135]; PXN (CORUM) [PMID 15793570]; THBS1 (CORUM) [PMID 11980922]; THBS2 (CORUM) [PMID 11980922]; VCAM1 (CORUM) [PMID 10623819].